Limitation of joint mobility
Homo sapiens, DisGeNET, all sources

UMLS: C1857108
Class: Finding

Score 0.1 to 0.3 (84):
ACVR1, ADCY6, ALOX12B, APC, KIF1A, BMPR1B, CBS, CD247, CHRNG, ERCC8, COL2A1, COL9A1, COL9A2, COL9A3, COMP, CTNNB1, ERCC6, ERF, FBN1, FGFR3, FGFR2, FLNA, GBE1, GLE1, GNAS,
HFE, HPGD, IDUA, IL2RA, IL2RB, ITGB4, LMNA, LTBP2, SMAD4, MMP13, MVK, MYH3, MYH8, NOTCH3, PDGFRB, PLEC, PLP1, PTPN2, SCN4A, TRAPPC2, SHH, SLCO2A1, SMARCB1, STAT4, TGFB1,
TGM1, TYROBP, GDF5, USP9X, CNTNAP1, PSTPIP1, CRLF1, ZNHIT3, TBX4, MAFB, CD96, CLCF1, ABCA12, PTPN22, NBEA, GPKOW, SLC40A1, TREM2, ZC4H2, KLHL7, ANKH, TRPV4, ALOXE3, SLC25A19, PIEZO2,
NOD2, IRF2BPL, LMBR1, ANKRD55, ADAMTS10, CKAP2L, LGI4, ASXL1, BHLHA9
